Gene set: DMPP resistant WBPhenotype:0000964
Species: Caenorhabditis elegans
Database: WormEnrichr library Phenotypes WormBase 2018
Set type: genes associated with a phenotype

Genes (13):
daf-1, pept-1, daf-7, pdk-1, daf-12, daf-9, unc-63, daf-28, aap-1, catp-1, age-1, daf-2, eat-6
